Transcription factor: FAM200B (zinc finger BED-type containing 11)
Species: Homo sapiens
Database: ChEA3 tissue library, breast
Content: genes co-expressed with the factor in samples of this tissue

Co-expressed genes (300):
RBX1, DIMT1, CAMTA1, MAGOHB, CKLF-CMTM1, NDUFAF4, PRTFDC1, MTRF1L, TBPL1, SVBP, NDUFA6, ARHGAP18, TZMP1, CARD16, STMP1, PIP4P2, C7orf25, MIER1, SLA2, SSX2IP, PLAAT1, NEXN, RGS10, PCNP, TTC33,
SH3BGRL3, ZNF438, HACD4, RSU1, RHCE, LYPLAL1, GTF2A2, SKAP2, CGRRF1, CAAP1, PRIMPOL, NDUFAF3, RP13-512J5.1, NDUFA5, ISCA1, SCFD2, STARD3NL, ATG4C, ZNF271P, RAB4A, RAP2B, TMEM50A, C12orf75, UBE2B, ARPC5,
NT5C3A, C18orf32, SVIP, MTHFD2L, ANKRD55, SMIM10L1, AGBL5, SFT2D1, GNG11, PPBPP2, CCDC175, KIF2A, SLC35G1, NRGN, GP1BA, IL7, OST4, ZCCHC17, CLEC1B, NAT8B, RP11-1180F24.1, MORC1, AC007906.1, TM6SF1, RP11-142C4.5,
MTRNR2L7, C1orf52, MSANTD3, PIP4K2A, PF4, ANKDD1B, ARLN, HEMGN, RCHY1, ACOT13, FAM81B, ACRBP, VCF2, DAPP1, ENKUR, PXT1, BEND2, TSPAN2, ARMC3, CXCR2P1, RP11-578F21.9, HBQ1, GUCY1B1, SNCA, NPPA,
EIF1B, LY6G6F, MPP1, P2RY12, ZMYND12, SAXO6, EFHC2, RGS18, SNAP23, BET1, SH3BGRL2, CMTM5, SCGB1C1, RRM2P3, PPBP, RNF11, CFAP161, NT5M, CABP5, TNFSF4, SPX, MLH3, FGFR1OP2, RWDD3, TREML1,
CDC14B, LIMS1, DDX11L9, CISD2, SCGB1C2, PTP4A2P2, CATSPER1, RAB37, SRSF8, CRBN, ALOX12, BANK1, TLK1, GSTA6P, MAX, MYCBP, GFI1B, GTF3C6, RAB33A, WHAMMP2, E2F6P4, PDCD10, DDX11L10, AC093616.4, MEIS1,
GP5, RP3-370M22.8, SEPTIN7, PTCRA, DCLRE1A, RP5-1055C14.6, GLYATL1P1, MPIG6B, TRIM40, GRAP2, PF4V1, TBXAS1, AC006116.27, CMTM2, GNG8, SLFN14, AL078584.1, TMEM70, NFE2, DCK, TRBV28, PKHD1L1, XK, GP9, RFESD,
WASHC3, MKKS, SMDT1, FKBP1B, ACCSL, PCGF5, GABARAPL2, P2RX1, GLYATL1P2, SCLT1, PGBD4P1, CAVIN2, SUCNR1, MFSD1, CAPZA2, ARMC8, GATA1, CCT6A2P, BIN2, GCSAML, VN1R110P, HTR2A, LY6G6D, MPL, LGALSL,
TMEM140, PLEKHA8P1, OSTF1, TAL1, TRPC2, FYB1, ASS1P1, MED12L, SELP, SLC9A9, NXT2, MAP3K7CL, B2M, GET1, UBXN11, RIOK3, LEPROT, RAP1B, EMC3, XXBAC-BPG32J3.20, DDX11L2, RNF138, GGTA1P, ARL6IP5, NCOA4,
GP6, NCBP2L, P2RY1, SLC35D3, GPSM3, UBE2E3, BEX3, KIF28P, RP11-628J14.1, MFSD2B, RP11-632K20.7, PTGS1, MAPRE2, UQCR11, DAMA-236L13.19, CEP44, ARL6IP6, TRIM58, RNF212B, CCT6A3P, ZFAND1, PAIP2, CKLF, CTD-3092A11.1, LSMEM1,
MCEMP1, RP11-142C4.4, CDH20, CLEC12A, CTD-3214H19.16, RUFY1, GMPR, OR2B2, CNST, RP11-550F7.1, RP11-578C11.2, RGS6, C1D, ADGRE1, NPL, RP11-632K20.2, MMRN1, ACYP1, F13A1, SUSD1, TUBB1, DNM3, SMPD4P1, UBE2F, RPL23AP49,
OR2B6, KIAA1586, XPNPEP1, CA13, MOB1B, RP11-206L10.8, NT5C3AP1, CETN4P, TRBV7-5, CD226, H2AC6, MARCHF2, CRIPT, TRAPPC3L, NIPSNAP3B, PVALB, PDE6H, AQP10, PGRMC1, LPAR5, C18orf54, FRMD3, LZIC, FAM30B, BLOC1S5
